GO0015026 coreceptor activity
Homo sapiens, miEAA, miRWalk GO mature

microRNAs (24):
hsa-miR-1-3p, hsa-miR-101-3p, hsa-miR-10a-5p, hsa-miR-10b-5p, hsa-miR-124-3p, hsa-miR-146a-5p, hsa-miR-148b-3p, hsa-miR-150-5p, hsa-miR-16-5p, hsa-miR-181a-5p, hsa-miR-186-5p, hsa-miR-192-5p, hsa-miR-193b-3p, hsa-miR-196b-5p, hsa-miR-21-5p, hsa-miR-224-5p, hsa-miR-26b-5p, hsa-miR-320a-3p, hsa-miR-335-5p, hsa-miR-425-5p, hsa-miR-577, hsa-miR-615-3p, hsa-miR-661, hsa-miR-92a-3p
